Organism: Gallus gallus
Source: Gene Ontology annotations
Aspect: biological process
Further genes annotated only to more specific terms: 542
Evidence codes: IBA biological aspect of ancestor; IEA electronic annotation

Genes annotated directly: involved in, IEA (81):
GRIK2 NTRK2 HTR3AL CALHM1 TMC2 PIEZO1 GLRA4 KCNA2 P2RX4 SFXN3 GRIK1 KBP GRIA3 TMC6 TMEM63A GABRG1 TPCN3 GABRA6 GJC3 SCN2A GRIN3B LOC428967 SFXN5 GLRB GABRQ
TMC1 GABRE GRIK4 CHRNB1 GABRP KCNK3 GABRD GJA1 GABRA2 GRIK3 SFXN4 GABRA4 GABRG2 PIEZO2 A0A8V0ZVR1 KCNA4 GRID1 GRIA1 CHRNA8 GABRA1 GRIA2 GLRA3 GLRA2 TMC5 TMEM63B
KCNH7 ATP13A4 GABRG3 CALHM3 GLRA1 GABRB3 KCNV1 TRPM3 GABRA5 ANXA6 TMC3 SFXN2 KCND3 GABRB2 GABRR3 GABRR2 GRID2 TMEM120A GRIN2A TMC7 TPTE TMEM37 TRPV1 GABRR1 SFXN1
GRIA4 CFTR GRIN3A GABRA3 CNGA3 CLCA2

Genes annotated directly: involved in, IEA; IBA (15):
- CHRNA1 (cholinergic receptor nicotinic alpha 1 subunit)
- CHRNA10 (cholinergic receptor, nicotinic, alpha 10 (neuronal))
- CHRNA2 (cholinergic receptor nicotinic alpha 2 subunit)
- CHRNA3 (cholinergic receptor nicotinic alpha 3 subunit)
- CHRNA4 (cholinergic receptor nicotinic alpha 4 subunit)
- CHRNA5 (cholinergic receptor nicotinic alpha 5 subunit)
- CHRNA6 (cholinergic receptor nicotinic alpha 6 subunit)
- CHRNA7 (cholinergic receptor nicotinic alpha 7 subunit)
- CHRNA9 (cholinergic receptor nicotinic alpha 9 subunit)
- CHRNB2 (cholinergic receptor nicotinic beta 2 subunit)
- CHRNB3 (cholinergic receptor nicotinic beta 3 subunit)
- CHRNB4 (cholinergic receptor nicotinic beta 4 subunit)
- CHRND (cholinergic receptor nicotinic delta subunit)
- CHRNG (cholinergic receptor nicotinic gamma subunit)
- HTR3A (5-hydroxytryptamine receptor 3A)

GO term: monoatomic ion transmembrane transport
A process in which a monoatomic ion is transported across a membrane. Monatomic ions (also called simple ions) are ions consisting of exactly one atom.
Identifier: GO:0034220
Synonyms: ion membrane transport; transmembrane ion transport
Parent terms: is a monoatomic ion transport; is a transmembrane transport
Child terms with annotated genes: establishment or maintenance of transmembrane electrochemical gradient (6); monoatomic cation transmembrane transport (517); monoatomic anion transmembrane transport (104)
